tRNA binding
Danio rerio, Gene Ontology annotations

Binding to a transfer RNA.

Identifier: GO:0000049
Parent terms: is a RNA binding
Child terms with annotated genes: methionyl-initiator methionine tRNA binding (1)
Aspect: molecular function
Evidence codes: IBA biological aspect of ancestor; IEA electronic annotation; ISS sequence or structural similarity

Genes annotated directly (6):
- ctu1 (cytosolic thiouridylase subunit 1 homolog (S. pombe)): enables, IEA; ISS; IBA
- eif2s3 (eukaryotic translation initiation factor 2 subunit gamma): contributes to, IBA | enables, IEA
- elp5 (elongator acetyltransferase complex subunit 5): contributes to, IBA
- mtrfr (mitochondrial translation release factor in rescue): enables, ISS
- tyw5 (tRNA-yW synthesizing protein 5): enables, ISS; IBA
- xpot (exportin, tRNA (nuclear export receptor for tRNAs)): enables, IEA; IBA

Genes annotated directly: enables, IEA (12):
- yars1 (tyrosyl-tRNA synthetase 1)
- farsa (phenylalanyl-tRNA synthetase subunit alpha)
- trmt1 (tRNA methyltransferase 1)
- trmt1l (tRNA methyltransferase 1-like)
- iars1 (isoleucyl-tRNA synthetase 1)
- mettl1 (methyltransferase 1, tRNA methylguanosine)
- trmt11 (tRNA methyltransferase 11)
- ears2 (glutamyl-tRNA synthetase 2, mitochondrial)
- ctu2 (cytosolic thiouridylase subunit 2 homolog (S. pombe))
- aimp1b (aminoacyl tRNA synthetase complex interacting multifunctional protein 1b)
- iars2 (isoleucyl-tRNA synthetase 2, mitochondrial)
- dus2 (dihydrouridine synthase 2)

Genes annotated directly: enables, IBA (10):
alkbh8, dalrd3, sars1, sepsecs, si:ch211-153b23.3, si:ch211-153b23.4, trmt10a, trmt10b, trmt10c, trnt1
